GO term: inductive cell-cell signaling
Species: Rattus norvegicus
Database: Gene Ontology annotations
Description: Signaling at short range between cells of different ancestry and developmental potential that results in one cell or group of cells effecting a developmental change in the other. This is often done by secretion of proteins by one cell which affects the neighboring cells and causes them to adopt a certain fate.
Identifier: GO:0031129
Synonyms: inductive cell-cell signalling
Parent terms: is a developmental induction
Aspect: biological process
Evidence codes: ISO sequence orthology

Genes annotated directly (1):
- Sall1 (spalt-like transcription factor 1): acts upstream of or within, ISO
